# porokeratosis 7, multiple types

Organism: Homo sapiens
Source: GenCC gene-disease validity submissions

Genes (1):
- MVD (mevalonate diphosphate decarboxylase): strong (autosomal dominant, Genomics England PanelApp); strong (autosomal dominant, Labcorp Genetics (formerly Invitae)) PMID:26202976 PMID:27422687; strong (autosomal dominant, G2P) PMID:29722423

Identifier: MONDO:0013868
